GO term: response to biphenyl
Species: Mus musculus
Database: Gene Ontology annotations
Description: Any process that results in a change in state or activity of a cell or an organism (in terms of movement, secretion, enzyme production, gene expression, etc.) as a result of a biphenyl stimulus.
Identifier: GO:1904614
Parent terms: is a response to chemical
Aspect: biological process
Evidence codes: IEA electronic annotation; ISO sequence orthology

Genes annotated directly (3):
- Sqle (squalene epoxidase): involved in, ISO; IEA
- Calr (calreticulin): involved in, IEA
- Srd5a2 (steroid 5 alpha-reductase 2): involved in, ISO; IEA
